Organism: Danio rerio
Source: Gene Ontology annotations
Aspect: molecular function
Evidence codes: IBA biological aspect of ancestor

Genes annotated directly (1):
- kcne4: contributes to, IBA

Genes annotated directly: enables, IBA (13):
kcna1b, kcna10a, kcna1a, kcnc1b, kcna4, kcnh1b, kcna3b, kcnc3b, kcna10b, kcna2a, kcna3a, si:ch73-334d15.4, kcna5

GO term: delayed rectifier potassium channel activity
Enables the transmembrane transfer of a potassium ion by a delayed rectifying voltage-gated channel. A delayed rectifying current-voltage relation is one where channel activation kinetics are time-dependent, and inactivation is slow.
Identifier: GO:0005251
Parent terms: is a voltage-gated potassium channel activity
